# ABprppaa

Organism: Caenorhabditis elegans
Source: Alliance of Genome Resources curated wild-type expression

embryonic cell

Genes expressed here (4):
- egl-18 (Putative transcription factor egl-18): (Nematoda Life Stage, in situ reporter) PMID:11532911
- elt-6 (Transcription factor elt-6): (Nematoda Life Stage, in situ reporter) PMID:11532911
- hlh-2 (Helix-loop-helix protein hlh-2): (Nematoda Life Stage, immunohistochemistry) PMID:9187144
- ten-1 (EGF-like domain-containing protein;Teneurin-1;Tox-GHH domain-containing protein): (Nematoda Life Stage, in situ reporter) PMID:15936327

Identifier: WBbt:0005984
Parent terms: is a embryonic cell
